Organism: Arabidopsis thaliana
Source: Gene Ontology annotations
Aspect: cellular component
Evidence codes: HDA high-throughput direct assay; IDA direct assay

Genes annotated directly (169):
- AT4G14100: located in, HDA PMID:25293756
- AT5G64110: located in, HDA PMID:25293756
- AGAL2: located in, HDA PMID:25293756
- LP1: located in, HDA PMID:25293756
- AT1G17860: located in, HDA PMID:25293756
- AT1G65484: located in, IDA PMID:31001913
- KTI1: located in, HDA PMID:25293756
- BGAL2: located in, HDA PMID:25293756
- AT4G01610: located in, HDA PMID:25293756
- AT1G07080: located in, HDA PMID:25293756
- FLA10: located in, HDA PMID:25293756
- PLAT2 (Lipase/lipooxygenase, PLAT/LH2 family protein): located in, HDA PMID:25293756
- TGG1: located in, HDA PMID:25293756
- AT1G03220: located in, HDA PMID:25293756
- AGAL1: located in, HDA PMID:25293756
- BG3: located in, HDA PMID:25293756
- SVL1: located in, HDA PMID:25293756
- CYP5: located in, HDA PMID:25293756
- PBD2: located in, HDA PMID:25293756
- AT1G71950 (Proteinase inhibitor, propeptide): located in, HDA PMID:25293756
- AT1G48090: located in, IDA PMID:39617642
- EARLI1: located in, HDA PMID:25293756
- PBC1: located in, HDA PMID:25293756
- AT4G29260: located in, HDA PMID:25293756
- BIP1: located in, HDA PMID:25293756
- TLL1: located in, HDA PMID:25293756
- AT1G78830: located in, HDA PMID:25293756
- AT4G22490: located in, HDA PMID:25293756
- AT4G11290: located in, HDA PMID:25293756
- CRT1a: located in, HDA PMID:25293756
- AT1G78850: located in, HDA PMID:25293756
- AT3G15480: located in, IDA PMID:34290139
- scpl26: located in, HDA PMID:25293756
- AT2G04690: located in, HDA PMID:25293756
- GEX3: located in, HDA PMID:25293756
- SNG1: located in, HDA PMID:25293756
- AT5G39460 (F-box family protein): located in, HDA PMID:25293756
- AT3G05727: located in, HDA PMID:25293756
- sks5: located in, HDA PMID:25293756
- AT5G61240 (Leucine-rich repeat (LRR) family protein): located in, HDA PMID:25293756
- BGL2 (beta-1,3-glucanase 2): located in, HDA PMID:25293756
- AT5G20500: located in, HDA PMID:25293756
- FKBP15-1: located in, HDA PMID:25293756
- AT3G11780: located in, HDA PMID:25293756
- ATX1: located in, HDA PMID:25293756
- XTH24: located in, HDA PMID:25293756
- AT2G10940 (Bifunctional inhibitor/lipid-transfer protein/seed storage 2S albumin superfamily protein): located in, HDA PMID:25293756
- AT4G22513: located in, HDA PMID:25293756
- AT2G43590 (Chitinase family protein): located in, HDA PMID:25293756
- AT3G05730: located in, HDA PMID:25293756
- ABCG28: located in, IDA PMID:31152136
- PR5 (pathogenesis-related protein 5): located in, HDA PMID:25293756
- AT1G21670: located in, HDA PMID:25293756
- AT5G13980 (Glycosyl hydrolase family 38 protein): located in, HDA PMID:25293756
- AT1G64190 (6-phosphogluconate dehydrogenase family protein): located in, HDA PMID:25293756
- FLA8: located in, HDA PMID:25293756
- AT5G48490: located in, HDA PMID:25293756
- AT1G09750: located in, HDA PMID:25293756
- AT2G43620: located in, HDA PMID:25293756
- UNE5: located in, HDA PMID:25293756
- NAI2: located in, HDA PMID:25293756
- BGLU8: located in, HDA PMID:25293756
- AT2G43535: located in, HDA PMID:25293756
- BIP3: located in, HDA PMID:25293756
- EP1: located in, HDA PMID:25293756
- LTPG1: located in, HDA PMID:25293756
- FUC1: located in, HDA PMID:25293756
- BAM5: located in, HDA PMID:25293756
- SHD: located in, HDA PMID:25293756
- LRX3 (Leucine-rich repeat (LRR) family protein): located in, HDA PMID:25293756
- PGIP1: located in, HDA PMID:25293756
- HBP1: located in, HDA PMID:25293756
- AT4G16660: located in, HDA PMID:25293756
- ARA12: located in, HDA PMID:25293756
- OSM34: located in, HDA PMID:25293756
- AT4G34180: located in, HDA PMID:25293756
- AT3G14067: located in, HDA PMID:25293756
- CYP735A1: located in, HDA PMID:25293756
- HSP81-3: located in, HDA PMID:25293756
- TGG2: located in, HDA PMID:25293756
- AT1G29660: located in, HDA PMID:25293756
- TI1: located in, HDA PMID:25293756
- BIP2: located in, HDA PMID:25293756
- AT3G08030: located in, HDA PMID:25293756
- AT3G56310: located in, HDA PMID:25293756
- AT3G16850: located in, HDA PMID:25293756
- ENODL2: located in, HDA PMID:25293756
- TCH4: located in, HDA PMID:25293756
- AT4G16500: located in, HDA PMID:25293756
- TGG3: located in, HDA PMID:25293756
- ARPN: located in, HDA PMID:25293756
- AT3G44100: located in, HDA PMID:25293756
- SVL2: located in, HDA PMID:25293756
- PDIL1-4: located in, HDA PMID:25293756
- PDF1.3: located in, HDA PMID:25293756
- FLA9: located in, HDA PMID:25293756
- FLA18: located in, HDA PMID:25293756
- AQI: located in, HDA PMID:25293756
- GLY2: located in, HDA PMID:25293756
- PRXCB: located in, HDA PMID:25293756
- PR1: located in, HDA PMID:25293756
- AT5G64120: located in, HDA PMID:25293756
- AT3G02360: located in, HDA PMID:25293756
- UPS5: located in, IDA PMID:31862838
- AT4G35220: located in, HDA PMID:25293756
- AT3G07470: located in, HDA PMID:25293756
- AT2G01210: located in, HDA PMID:25293756
- PDIL1-3 (PDI-like 1-3): located in, HDA PMID:25293756
- AT5G19860 (transmembrane protein, putative (Protein of unknown function, DUF538)): located in, HDA PMID:25293756
- AT3G53980: located in, HDA PMID:25293756
- DIR1: located in, HDA PMID:25293756
- AT5G57655: located in, HDA PMID:25293756
- AT1G30720: located in, HDA PMID:25293756
- SKS6: located in, HDA PMID:25293756
- IRE1A: located in, HDA PMID:25293756
- RD21A: located in, HDA PMID:25293756
- GLX1: located in, HDA PMID:25293756
- AT1G14210: located in, HDA PMID:25293756
- PIP: located in, HDA PMID:25293756
- ENODL15: located in, HDA PMID:25293756
- AT1G62290: located in, HDA PMID:25293756
- AT3G26720: located in, HDA PMID:25293756
- AT5G48540: located in, HDA PMID:25293756
- AT3G44590: located in, HDA PMID:25293756
- AT5G23820: located in, HDA PMID:25293756
- HIT3 (HIS triad family protein 3): located in, HDA PMID:25293756
- AT3G07460 (transmembrane protein, putative (Protein of unknown function, DUF538)): located in, HDA PMID:25293756
- AT5G65760: located in, HDA PMID:25293756
- PAP26: located in, HDA PMID:25293756
- AT3G22060 (Receptor-like protein kinase-related family protein): located in, HDA PMID:25293756
- HCHIB: located in, HDA PMID:25293756
- AT2G38380: located in, HDA PMID:25293756
- HEXO1: located in, HDA PMID:25293756
- UGD2: located in, HDA PMID:25293756
- AT2G28790 (Pathogenesis-related thaumatin superfamily protein): located in, HDA PMID:25293756
- GER3 (germin 3): located in, HDA PMID:25293756
- AT4G25900: located in, HDA PMID:25293756
- ALP: located in, HDA PMID:25293756
- FLA1: located in, HDA PMID:25293756
- PDIL1-2: located in, HDA PMID:25293756
- AT5G41670: located in, HDA PMID:25293756
- ESM1: located in, HDA PMID:25293756
- AT2G39360: located in, HDA PMID:25293756
- CSY2: located in, HDA PMID:25293756
- AT1G21680: located in, HDA PMID:25293756
- APA1: located in, HDA PMID:25293756
- GRXC2 (Glutaredoxin family protein): located in, HDA PMID:25293756
- PR4: located in, HDA PMID:25293756
- PRXCA: located in, HDA PMID:25293756
- ASD1: located in, HDA PMID:25293756
- AT2G27710: located in, HDA PMID:25293756
- ChiC: located in, HDA PMID:25293756
- CRT1b: located in, HDA PMID:25293756
- ENODL14: located in, HDA PMID:25293756
- PDIL1-1: located in, HDA PMID:25293756
- PLAT1: located in, HDA PMID:25293756
- CHI: located in, HDA PMID:25293756
- AT1G09490: located in, HDA PMID:25293756
- TSA1: located in, HDA PMID:25293756
- PBD1: located in, HDA PMID:25293756
- AT4G36195: located in, HDA PMID:25293756
- AT1G55265: located in, HDA PMID:25293756
- AT2G27720: located in, HDA PMID:25293756
- RD21B: located in, HDA PMID:25293756
- AT4G16260: located in, HDA PMID:25293756
- EXLA1: located in, HDA PMID:25293756
- FLA7: located in, HDA PMID:25293756
- AT2G36325: located in, HDA PMID:25293756
- GGP1: located in, HDA PMID:25293756

Further genes annotated to more specific terms (5):
- RABA4D (RAB GTPase homolog A4D)
- SEC1A
- SEC1B (Sec1/munc18-like (SM) proteins superfamily)
- REN1 (Rho GTPase activation protein (RhoGAP) with PH domain-containing protein)
- KEU (Sec1/munc18-like (SM) proteins superfamily)

GO term: secretory vesicle
A cytoplasmic, membrane bound vesicle that is capable of fusing to the plasma membrane to release its contents into the extracellular space.
Identifier: GO:0099503
Parent terms: is a cytoplasmic vesicle
Child terms with annotated genes: secretory granule (3); exocytic vesicle (2)
